# hearing loss, autosomal recessive 100

Organism: Homo sapiens
Source: GenCC gene-disease validity submissions

Genes (1):
- PPIP5K2 (diphosphoinositol pentakisphosphate kinase 2): limited (autosomal recessive, Ambry Genetics); limited (unknown, Labcorp Genetics (formerly Invitae)) PMID:29590114; moderate (autosomal recessive, PanelApp Australia) PMID:29590114

Identifier: MONDO:0032740
